Organometallic Compounds
Homo sapiens, Harmonizome dataset CTD Gene-Chemical Interactions

A compound having bonds between one or more metal atoms and one or more carbon atoms of an organyl group. (Chemical Entities of Biological Interest Ontology, CHEBI_25707)

Link: http://ctdbase.org/detail.go?type=chem&acc=D009942
Set type: chemical
Association: gene-chemical associations by manual literature curation
Measurement: association by literature curation

Genes (17):
- PTPN1 (protein tyrosine phosphatase non-receptor type 1)
- GSK3B (glycogen synthase kinase 3 beta)
- GSK3A (glycogen synthase kinase 3 alpha)
- CCL2 (C-C motif chemokine ligand 2)
- TP53 (tumor protein p53)
- PMAIP1 (phorbol-12-myristate-13-acetate-induced protein 1)
- ENDOG (endonuclease G)
- BAD (BCL2 associated agonist of cell death)
- MDM2 (MDM2 proto-oncogene)
- CASP3 (caspase 3)
- CASP9 (caspase 9)
- TOP1 (DNA topoisomerase I)
- CASP1 (caspase 1)
- ANXA5 (annexin A5)
- CASP8 (caspase 8)
- MDM4 (MDM4 regulator of p53)
- IFNG (interferon gamma)
